COL19A1 (Homo sapiens): relations recorded in curated interaction databases

COL19A1 interacts with CAND1 (IntAct/BioGRID) [PMID 21145461].